Decreased Brain Weight (MP:0002175)
Mus musculus, Enrichr library KOMP2 Mouse Phenotypes 2022

Set type: genes associated with a phenotype
Resource: https://www.mousephenotype.org/

Genes (20):
Ccdc92, Ckb, Cpt1c, Creb3, Dusp8, Emx1, Fnbp1l, Gkn2, Gpc1, Negr1, Pdcd6ip, Peli1, Rnf10, Rspo1, Sbf1, Snph, Ssbp2, Tmem106b, Tmem248, Wnt5b
